Organism: Mus musculus (genes given as human orthologs)
Source: Harmonizome dataset MPO Gene-Phenotype Associations
Set type: phenotype
Association: gene-phenotype associations from phenotyping studies of knockout mice
Measurement: association by various assays depending on phenotype

Genes (13):
PLA2G6, SLC12A6, UCHL3, KLC1, UCHL1, USP14, ATP8A2, DOCK3, CHP1, SPTBN4, CACNA2D2, DST, UBE4B

Gene list: axonal dystrophy
axon degeneration that may result from genetic abnormalities or inadequate or faulty metabolism (Mammalian Phenotype Ontology, MP_0003225)
Link: http://www.informatics.jax.org/searches/Phat.cgi?id=MP:0003225
